hsa-miR-205
Homo sapiens, Harmonizome dataset TargetScan Predicted Conserved microRNA Targets

Link: http://www.targetscan.org/cgi-bin/targetscan/vert_70/targetscan.cgi?mirg=hsa-miR-205
Set type: microRNA
Association: target gene-microRNA associations predicted using conserved miRNA seed sequences
Measurement: association by computational motif search

Genes (415):
LRP1, GRAMD1C, IMPG2, NEU1, SECISBP2L, ABI2, TNFAIP8, PHC2, CMTM4, CHN1, CADM1, GOLM2, ETNK1, LRRK2, ACSL1, BTBD3, NSF, HS3ST1, MICU3, PPP1R15B, PTPRM, DUSP7, ZDHHC9, TGFA, EPB41,
ENPP4, HSD17B11, SLC35B3, SMAD4, PCDH20, RBPMS2, CENPF, SLC35A1, TP53BP2, CC2D2B, FOXF1, NACC2, CLTC, USP13, ZCCHC14, VEGFA, IL1R1, LHFPL2, ZFYVE16, EVA1C, CTPS2, CCNJ, LYSMD3, JADE3, SPATA13,
ADAMTS9, GRAMD2A, UNC5C, ERBB3, PRKCE, HERC3, CHIC1, TC2N, SORBS1, NAA25, LCA5, LAMC1, SUSD1, TASL, ZBTB38, SBF2, SATB2, DMXL2, CALU, OCIAD1, TRAK2, INHBA, B4GALT5, BMPER, FRK,
MMD, PLCB1, MOSMO, HHLA1, FBXO22, MAGI1, PCNX1, SRSF10, KMT2A, C11orf86, MARCKS, ERBB4, ZNF606, EZR, HSF5, ERRFI1, TSHZ3, SLC71A2, CBX1, INPPL1, UBIAD1, SYT13, NAA11, DCHS1, DOK4,
MYO5B, CSF1, NKD1, PICALM, ABHD17B, MFNG, RORA, WWC1, LPAR1, SYPL2, MGRN1, B4GALT6, TIMM17A, DNM1L, ABCD1, NALF1, PJA2, DLG2, ENC1, PHYHIPL, AMOT, ZNF536, SEMA7A, PTK7, PLET1,
MAGI2, TBX3, VASN, WDR35, TMEM263, MED1, KY, LPCAT1, RBM47, PI16, ZEB1, AFF1, SCMH1, LRATD2, RAB9B, TLK1, TBX18, TLCD5, SLC19A2, SH3BGRL3, HYCC1, DDX5, RAP2B, INSYN2A, KLF12,
PSD3, OSER1, LIN9, JADE1, PTCHD1, NOTCH2, LY75, ACACB, ANGPT2, LRRC58, CDK19, DGCR8, SS18, GLIS3, PDS5A, CALCRL, DNM3, CDC42BPB, NKX2-3, COXFA4, CCDC93, SEPTIN11, CLDN8, NR3C2, NSD3,
GATA3, PAX9, COX11, PPP1R8, YES1, PLEK, STK3, EVA1A, AP1AR, SELENOT, HNRNPH3, SIAH1, CLDN11, EREG, CDK14, CASD1, AXIN2, JPH4, MGAT4A, TFDP2, LIMS2, C3orf80, TPP2, CUX2, BAMBI,
COMMD10, UBE2N, CPSF6, BMPR1B, SHROOM3, VIP, GXYLT1, SYNJ2BP, RANBP2, NFAT5, SRGAP1, TM9SF3, TAPT1, E2F1, NSUN5, IVNS1ABP, SULF1, RBFOX3, PDE3B, MTF1, C10orf53, PTEN, TMEM26, ESRRG, HNRNPK,
LIAT1, STRBP, GALNT7, MIDEAS, TTI1, LUC7L3, DNAJA1, LSAMP, CSPP1, NEK6, PTP4A2, TFE3, MID1IP1, BRCA1, CBLL1, VIRMA, LRP4, RAD17, XPR1, TOB2, MORF4L2, SH2D4A, WWC3, YAP1, ELF1,
ALX4, MXD1, TNR, RBM12, NSD2, RUNX2, AP1G1, CENPO, SMAD1, SIK2, DUSP5, RBMS2, PPP3R1, GSE1, AEBP2, SEPTIN9, FAM120A, RGS6, GCOM1, TET1, LCORL, RAB11FIP1, CCDC85C, CDC14B, AKAP11,
TTC19, UBFD1, ZHX3, KIF26B, SCD5, TIAL1, BEAN1, SIRAL1, RARA, LRP6, TRAM2, RAB14, TXNRD1, CCDC43, MYLK4, EPS15, GAB2, IKZF4, TNRC6C, INSR, LCOR, IPO7, ACSL4, NCOA1, MAP3K2,
AFF3, SLC4A4, KAZN, ANK2, LRPPRC, FAM174B, DOCK3, LDLRAD3, TNK2, TMEM236, DDX52, CHD2, RNF213, MIER3, ZNF518B, ITGA5, NFIB, MGA, IRF1, SPRY1, SP6, DDX39B, MAGI3, PPM1H, EIF4E,
HMG20A, ZNF609, CALM1, AAK1, EPB41L1, PTP4A1, SEMA4C, XPO4, TEAD1, WDTC1, CDC27, ZSWIM4, ZNF436, GTF3C2, UBE2G1, PIP5K1A, PEG3, PARD6B, XRN1, SYT9, HS3ST4, ZNF652, RNF4, AFF4, RPS6KA3,
RLIM, DHCR24, BCL2, EPG5, RNF157, LPCAT2, GPAT4, TMEM260, DDX6, KLF3, MMAB, ANKS1A, GAB1, QKI, WWP2, TMEM87B, WWC2, PAQR5, LYPD6, PTPRJ, SPOPL, CA13, MAP3K13, CANX, RBMS1,
POU2F1, FXR1, PHC3, STS, TP53INP1, SLC24A2, FAM120C, KPNA1, ZNF148, SLC30A8, TNRC6B, SP4, APOLD1, BCL9L, TAOK1, KLHL15, CPEB2, TNPO1, SGPL1, CREB1, FZD3, SLC5A3, DCAF10, NFIX, PRDM16,
HOOK3, CLASP1, CNP, ATP7A, TRPS1, SNX27, SLC30A7, NALF2, CREBRF, SERTAD2, ST8SIA3, IFI44L, HIF1AN, TENT4B, GFRA1
